Organism: Homo sapiens
Source: Enrichr library PFOCR Pathways 2023
Set type: genes read from a pathway figure of a published paper
Resource: https://pfocr.wikipathways.org/

Genes (9):
IRAK1, TIRAP, MYD88, TBK1, HMGB1, IRF3, TLR4, TRAF6, IRAK4

Gene set: PMC7019324 F6
Study: PMC7019324
